Organism: Homo sapiens
Source: ChEA3, ENCODE ChIP-seq library
Content: genes bound by the factor in one ENCODE ChIP-seq experiment

Putative targets (1849):
PVALB, ASTN2, OSR2, MFAP3, MEI1, PAG1, NT5C2, SETD2, RASA1, TGFB1, PALM2AKAP2, HOXA1, PRKD1, TMEM50B, CDC27, LATS2, NARS2, POLH, PRPH, LEO1, NEUROG3, COX19, TSGA10IP, TDRD6, HSPA2,
FEM1A, AKT1, GPBP1, KMT5B, BRINP3, MIR663B, EID2B, CCDC90B, STARD4, IPO4, ARFGAP3, SLAIN2, SMARCA5, DCUN1D3, FUBP3, ALKBH4, AARSD1, SNORD66, GET1, FHOD3, SNAP91, RIPK2, MAPKAPK3, PLPP1, RB1CC1,
GLUL, CAVIN1, TOB2, ERBIN, ZFP64, CRYBB2, LRRC20, EIF4A2, CCNJL, PLEKHM3, SMARCC1, ANKRD13C-DT, GRIK3, MTFMT, CYBRD1, DIP2A, MPDU1, ZFAND5, CTSV, PSEN1, UBTD2, TMEM63C, STX16, BAGE5, DIPK1A,
SLC3A2, FIBP, ACSL4, SLC10A4, SFXN1, FES, TOMM20, ZNF205, SKP1, BTG3, FITM2, TMEM97, SLC22A23, GPR137C, AFF1, TRPC3, SPON1, BLM, CHCHD1, COPS2, TLNRD1, NELFA, SAMD13, TEX2, TARS1,
HOTAIRM1, H4C2, PCOTH, CSKMT, SLC30A9, CD9, IFIT5, CAB39L, MAMLD1, SOX30, PPP1CC, CSNK1G3, STARD7, RTKN, BTRC, REPS1, SMC4, AFG2A, ARMC5, ACD, INTS10, MIR1258, JOSD2, AK7, SLC39A6,
SNHG12, AP2M1, RNF19A, MTHFS, JPX, EMC1, SSBP3, INPP5E, MIPEP, RPS15A, ZCCHC2, MIR3665, STAG2, CBX8, ZDHHC14, RNASEH1, B3GALNT2, AP1M2, GPT2, MAPDA, DPP9, HNRNPH3, SPTSSB, TMSB4Y, HNRNPA0,
GAPDH, SNORD12C, MTFR1L, CAV1, PDE4DIP, ISOC1, PARP1, RNF24, STARD9, GNAI3, KIF3C, FOXB1, HTR1B, GDI2, ROCK1P1, PPM1N, METAP2, CETN4P, BRWD1, FNDC3A, NMB, DIS3L2, NPBWR1, TBCC, AP3S1,
H3C2, MICALL1, ABCA7, PNOC, GRM7, MTFP1, MIR939, UGT8, RARRES2, AK8, ACAA1, ANKRD45, SLC25A40, MTMR2, H3C10, MBD5, NEK9, CRTC3, ECHDC3, CENPN, PHYHIPL, ANKFY1, ATP13A1, SNORA57, EPC1,
TMEM198B, COL21A1, TFF3, TRAPPC8, FREM2, NUDT5, DOCK5, RIPK3, SFT2D1, SLC2A13, GRPEL2, XPO5, ATP11B, TIAM1, ZBTB8B, RPL15, ROR1, HADHA, FAM114A2, CASD1, H2BC17, MIR3659, MKX, CCNF, WRNIP1,
SEPSECS, CCP110, DUSP6, QRFPR, SFI1, RANGAP1, INA, LRRN4, H4C4, LGR4, KIF18B, APEX1, SLC16A12, ADSL, UBE2J2, QPCTL, RUNDC1, WWC2, HTR1E, CD247, SOD1, KMT2E, LARP1B, WDR45B, RNASEH1-DT,
MRPS15, PLXDC2, GABBR2, DNER, OR8B8, CEBPZ, CERT1, SOCS6, ANKRD13C, EIF2B5, VGLL4, MBLAC1, CRX, SYN3, RHOB, TTLL1, MIR1181, MAPRE2, RHOBTB3, MIR3175, EPS8L2, HAUS3, RIC1, SEC31A, NAPEPLD,
MAP3K21, RAVER2, TRIM47, USP9X, KLLN, SNORD49A, FAM47E, MIR200A, FAM161A, SSTR3, SPCS1, ACE, MIR367, GGTA1P, SACK1C, ZBTB34, PPP1R15B, CLIC6, RNF34, MYO5A, MANBA, RAI14, TNKS2, H2AC21, KANSL2,
OTP, ZBTB5, PTPMT1, SETDB2, ERO1A, ESYT2, TMPRSS2, DNAAF10, HSPA14, AIF1L, HAUS2, IFT80, RPRM, MIR760, MMACHC, MSX2, GRIN3B, RCN2, ZSWIM7, PDCD7, FIBCD1, NDFIP2, BASP1-AS1, ATAD2B, XBP1,
RAD54B, ST14, PTPRM, VPS26A, PTPN13, PRSS22, TARBP1, SNORA14B, TPM2, HNRNPH1, PRDM5, TSLIG3A, TEFM, UBA2, IGFBP6, ZNF398, FZD7, B4GALT5, ABI3, GMFB, TRPM2, DUS2, TSC22D1, ADSS2, BAGE4,
ARL6IP4, AGO3, NR4A2, DCAF12, AK5, DCC, GDF15, GULP1, GUSB, P3H1, RRP36, BNC2, HDDC3, SOWAHC, YWHAH, CCDC134, ATP6V0A2, GOLT1A, UGDH, ZBTB16, ENG, NUDC, RPS26, DHRS13, EEF1A1,
PGP, ROBO3, FAT1, GLIS2, COL4A2, OXGR1, FLT3, UFSP1, NGRN, MIR4711, ZNRF3, FAM114A1, ELOVL7, SLC30A7, FAM3C, SOD2, ADCY3, PAN3, SNORA4, TERF2IP, SAMD11, MOXD1, SHISAL2A, RAPGEF1, ELP1,
ID1, B3GNT4, KCTD20, SLC39A1, FBXW4, EYA3, CTSA, IGHMBP2, PPM1B, FAM110C, ENO1-AS1, RAB30, CCNA2, CEP43, TWIST2, PHTF1, SNORD15A, DYRK1A, GNAS, TREX1, RIN3, NSD1, IGF1R, GEMIN7, RALA,
THOC6, ARHGAP4, GAREM1, SRD5A1, HYCC1, SV2B, NT5DC1, PPP1R14C, SHISA6, KDM5B, CNPPD1, TXNDC12, NR1H3, ECD, PPCS, MINAR1, CD248, GNA14, PNPO, SRCAP, GABARAPL3, ARPC5, ZC2HC1A, MCAT, FTCD,
TAF1D, SLC16A8, ABCD3, POLL, BANP, TRIM33, FRMPD4, KCNK13, RNU11, ZC3H6, SVEP1, FAM151B, BAGE, PDK3, TFAP2E, USP38, RBM18, SLC16A10, DHRSX, SPRY2, NNAT, CCR10, ZNF697, IDH3B, MNAT1,
ISLR, PPM1L, GIMAP4, KCMF1, KDM2A, NEUROG1, PMM2, NUSAP1, KCNV1, FSTL3, SLC25A24, SF3B2, TCF7L1, GPRC5A, BMPR1A, RAP2B, SEPTIN7, ABCC12, PNP, FRG1, ACTR3B, H3C8, HES4, PMAIP1, EIF4E3,
HPD, RBM47, NEMP1, CASP6, AMIGO2, UBE2G2, DIO1, EGR1, TCF12, RSPH6A, KIAA1217, ZNF644, MIR596, VPS26C, ERAP1, PGM1, NPTX1, TRUB2, KRTAP10-2, OSBPL6, MIR9-2HG, NCK1, DPYSL5, RPL4, ATM,
DCAF7, UACA, KRI1, MDC1, NPAS4, RNF208, ZNF780B, CYTH3, H4C1, LDHB, ST3GAL6, MIR574, CREG1, FAIM, NQO1, SLC39A9, TMEM59L, SEC11C, CHAMP1, CUX2, ME3, ACTL10, DARS2, CAMSAP2, SNTB1,
FNBP4, SEMA6D, SNX9, GRTP1, COX15, CNOT6, PAX3, SELENOT, INTS12, PRCC, OR9G1, OTOP2, CCDC88A, WDHD1, GPD1, HSPB1, CREB3, CCDC15, UCHL3, GTPBP4, PDE3A, SHANK3, FLNB, DICER1-AS1, ZNF792,
PPM1K, FGR, LDB1, GPR25, RNF32, DNAH14, MT1F, GALNT7, ADD2, ASF1A, TMX3, PSMC4, BRWD1-AS2, ZNF695, TIGD2, ATL1, PPP2R3C, HNRNPUL2, LRRC8B, SLC24A3, ACYP1, DNAJC13, TMX4, ZFY, ASTL,
FOXN3, SNHG5, PAX4, HS3ST1, SNORD42B, ZDHHC12, JPH1, WDR33, ASCL1, TUFM, LNPEP, CHN1, P2RY11, NUDT19, ANKRD9, SCARB2, GTF3C4, NRCAM, NLGN2, PITPNC1, GSAP, CARD9, CORO1A, FGF14-IT1, DENND4B,
RPL37, ADCY2, CPAP, SERPINB6, TSEN15, RNU6ATAC, TSPAN5, PDHX, GABARAPL2, MPPED2, RAB40C, ZNF195, CAMK2D, EMILIN3, PLEKHG1, SMPD2, IGSF21, MASTL, SMOC2, KCNA2, BAGE3, PLEKHA1, ACP2, KIF15, MAP3K3,
PPIL6, RNF168, GNAI1, SNRNP25, WNK2, LY75-CD302, CCDC140, ESPNP, LRP1B, PSMD9, INPP5J, DEFB119, PHAX, PIGP, NKIRAS2, PRCP, ST8SIA2, PLEKHG4B, MIR431, ATP5IF1, TUBB6, AZIN1, ROGDI, FAM162A, RNF125,
CMTM1, VSIG2, HMGB2, PRR15, RAD51, LIN7A, FLVCR1-DT, LRRC8C, BTBD1, HOXA5, MYO6, EPB41L3, CNR1, NEK1, OXCT1, ACAD9, FUT7, ALKBH5, PHACTR4, WDR47, FMNL3, CXCL16, NUF2, PRKCA, LNPK,
TMEM238, COCH, MED28, SYT15, ATP5PF, YRDC, ENTR1, SNORD26, PYGB, JUN, MIGA2, KLHL21, HRAS, KIAA1958, MKS1, MIR4321, DNAJC25, TMEM33, SIX4, ARF6, BNC1, ID4, FIS1, CDC42EP1, TPRN,
ARMC7, IL15RA, SNX33, PRKCH, DOCK4, PPIB, MRRF, GLT8D1, GABPB1-IT1, HCFC1R1, PCDH7, ADORA2A, SOX17, DR1, NMNAT1, INVS, GSTCD, CCDC197, TOMM5, TBC1D14, HSPA5, UBN1, PAN3-AS1, PPP3CC, GABPA,
ZWILCH, SLC35D3, NUP210, HS2ST1, PPP1R1A, ESRP2, AP3M1, TMEM141, RGS5, CSE1L, FBXW11, CDKL2, DDX31, RHOJ, CUL1, KDELR2, GALNT3, GOLM1, WDFY3-AS2, GORASP1, MFGE8, PPTC7, VPS37B, MIR4479, ITGAV,
PLCXD3, LINC00307, BRD1, COP1, SNHG3, ALPK3, NELL1, MCU, CAPZA1, CPLX3, VAMP2, TTTY15, SERP1, DFFA, CDC42BPG, ETV4, UGP2, KCNN2, ZC3HAV1, PFDN5, IFNAR1, MED12L, ST8SIA3, GNGT2, NEIL1,
RAC1, LY75, PMPCA, RNF4, SPOPL, PTBP3, COL5A1, LINC00473, PSIP1, NOSIP, ITM2C, HADHB, DEK, ALG2, COQ4, MRPL43, DCP1A, RPP38, SNHG4, PCCB, NACC1, PLPP5, DNAJA1, DNM1L, GPRIN2,
NCOR1, CNTNAP5, NDUFAF2, PHLDA3, TNPO1, CNOT6L, SAP25, GABPB1, ETNK1, FRZB, MORC3, ATG9A, ICAM5, PRRG2, SHOX, ADK, SLFN14, NCBP1, DCAF10, NDUFA6, EIF4G2, NSUN7, TCEANC2, OSGEP, MIR636,
PLAU, TMC8, TAF4B, PPIG, PHC1, ADCK2, PML, NSUN2, UBE2N, ARIH1, CNPY2, H2AC20, MIEF1, TLCD4-RWDD3, FGF20, SEC63, MYSM1, SALL2, SNORA16A, MFHAS1, CCT8, ZBTB45, DLEU7, AFG1L, ZNF684,
MTMR7, DLL3, MCF2L-AS1, LRP2, RIPOR1, USP48, DAPK2, SORCS1, LINGO1, SNX13, OXA1L, USP3, SUPT6H, KIAA1143, TUBG1, PDXP, MED18, CDC123, SNX16, MCUB, OS9, FERMT1, PYCR2, ZSCAN22, RAB15,
COMP, ORMDL3, SAMD4A, MYMK, GPR78, OR51A7, PEBP1, POLK, MOV10, KCNK1, RDH11, STAG1, PHYH, MBD6, TRA2A, SOBP, RNF138P1, SLC6A20, SNORD28, ARID4B, DNAJC14, MCF2L2, TOGARAM1, GYPC, MIR429,
BTG2, BAGE2, ROCK1, GSC2, GRIA4, NMNAT2, LYN, NMU, SERINC5, CXCL14, BICD1, PPP1R3C, DNAJC7, TOMM20L, ANKRD30BL, ZPBP2, ZNF425, DDX43, DHRS7, JMJD1C, STAM, ZNF292, SYNCRIP, AK3, PPP4R1,
SLC6A15, MIR638, JUND, RPLP1, NFATC2IP, ATP5MF, SUMO3, KIF5B, SLAIN1, GRAMD4, FAT4, SET, FH, BBS12, ALG11, CD55, TMEM74, ANKRD36BP2, VPS13A, CERS6, MLYCD, CRTAP, MCIDAS, ZNF771, DNAJC30,
CNPY4, H1-2, ANXA5, CBR1, PRR5-ARHGAP8, WASHC4, PCDH19, DPCD, DCLRE1B, NDUFC2, TLN1, EIF2A, RPS13, ZNF462, DPF2, ANAPC10, PTGES3, PLK3, ENOX1, GLYR1, SNORD75, PREX2, ABRAXAS1, MAN1A2, DCUN1D2,
ADRM1, PTEN, ATP5MF-PTCD1, LEPROTL1, EBPL, NRG1, TET1, SFT2D2, SLC46A1, ISLR2, NEUROG2, SLC6A2, ATP11A, RFX3, MEGF11, SEC61B, H3C6, ITGB5, ACTR3C, RC3H2, PRELID3A, STX16-NPEPL1, ZFPM2, HTRA1, RPS6,
PRPF19, GART, MAN1C1, ST7L, UTP3, DNAJC25-GNG10, SDF2, SH3GLB2, TCF20, GABRG1, HLA-L, LRWD1, ARL15, SNORA26, GPAT3, TFRC, PIP5K1A, ZNF449, MAPK6, HEATR5A, CDKL3, LCMT2, P4HA1, LZIC, HHIPL1,
SAMM50, DLG5, MGA, LRRC8C-DT, ZBTB43, ARID4A, UBE2Q2, NPAT, CIMAP1C, PSMD6, THADA, RIC3, VCF1, ADCY8, RUFY2, NSMAF, GREM1, MPP2, ATP6V1C1, NOM1, SNHG7, RHBDD3, SV2C, IGF2-AS, RHBDL3,
MIR3188, DSCAM, ADAMTS7, TFAP2A, ANAPC7, ZNF134, DDI2, PARD6A, CNNM3, LRRC49, SMPDL3A, MANEA, RAB6A, SH3RF3, WDR35, PEX16, CCN3, COA4, NDUFV3, NKX1-2, MIR4515, FECH, ARGLU1, GALK2, EWSR1,
MRPS18A, RPS12, BRINP1, ZBTB41, HMGA2, RPP40, ISM2, TMEM186, CAV2, HIPK3, BCAT1, SDR39U1, TM9SF1, GAS1, SNORD95, ANKRD37, TNFRSF21, PRR19, MRPL21, NOL12, EEF1AKMT2, FDFT1, GPR63, FHIP2A, TRAF2,
LPCAT1, CDK19, APBB2, PDGFA, MRPL23-AS1, SETD5, LIG4, RBM17, TTC3, EFNA5, FRAT2, KLHL42, SCIN, CR2, COBL, KLC1, CALHM6, USP24, WDFY2, PIBF1, MIR3187, EIF3A, VRK2, AASS, ONECUT3,
SLC25A5-AS1, ARHGAP5-AS1, KCNJ3, FAM120A, FBXO22, MARVELD1, MIEN1, NIPA2, CCDC102B, C1GALT1, CD200, MIR3193, ASXL3, ABHD5, SKIL, VWA2, OLMALINC, MARCKS, PTK7, PRSS48, TFB2M, TMEM128, RGS17, CBLL1, SCAF4,
BHLHE41, CRIP1, PKM, NAA16, MICOS10, ZNF785, FGFBP3, TNFRSF1A, STK10, ARHGAP10, EHD1, NCKIPSD, AP1B1P1, KCND2, IGFBP2, CORO6, NDFIP1, PAFAH1B3, GLRX5, CHIC2, MLLT10P1, ERH, ANKIB1, PRDM13, KRT7,
SCARNA13, COG7, MIR943, GREB1L, ELFN2, PTPN12, IRS1, CUL4A, POLR3K, CEP85, DBT, MIRLET7I, COX5A, USP32, HSF1, DUSP2, BARX1, ZCCHC17, COQ10B, NIN, SLC16A14, PRR18, IGF2BP2, REEP2, GPR37,
RPN2, DUSP12, SNORD101, ZNF544, PPARGC1B, SYT6, ARPP19, SON, SNURF, ZNF483, ADAM23, RCC1, EXOC6B, SNORD33, SNU13, MAP2K3, MTX3, ZCCHC24, RSAD2, ZFYVE27, UNC5A, FZD5, PPIL1, GOLGA4, PCNP,
RALBP1, CACNB1, SNRNP40, HPDL, CARD10, HNRNPUL2-BSCL2, ANK3, PSMD7, CEP135, NKIRAS1, TMCO6, LINC00163, NUTF2, LMTK3, MIR138-1, TDRD5, SNORD69, LRIG3, PSAT1, FOXP2, IKZF1, PHTF2, DPYSL3, ANKRD42, ACADM,
THAP2, TXLNGY, TFAP2C, CD3D, COL12A1, IGF2BP1, NPY2R, SF3A1, TDRD3, GPR61, OR9G9, NPR3, ITPR2, FTL, F2R, MMS19, ZNF592, ILF3, VRTN, ASIC2, CDCA7L, AP4M1, GNG10, OPCML, MARCHF7,
TRERF1, CAMK1D, YTHDC1, PCMT1, MT1X, FBXO41, ASXL1, MIR4285, CFAP36, ADAMTS1, H2AC17, KBTBD2, MIXL1, TSLIG3B, SEC13, ARHGEF3, MT2A, ERCC8, ME2, HDHD5-AS1, GRIK2, SNORA52, CEBPG, ZMPSTE24, OVOL1,
ANKRD33B, TNK2, FABP5, ZBTB40, MRPS7, GPRC5C, MIR3189, SLC35A3, FANCI, ETV7, PPP3CA, PPP1R2C, ABHD13, DDX17, CCDC157, LRRC61, PRKY, PLCXD1, IPO7, FBN2, SNX18, ZIC3, OTUB1, P4HTM, ERP44,
PIM3, ZNF138, VRK1, VCL, CADPS, NRP1, CALML4, PYGO2, FRG1BP, RGL1, RBM45, MOAP1, FKBP2, ENO1, RALYL, TMEM184B, ATG12, KCNJ6, CPD, UBQLN1, EME2, SPAG6, THAP11, HEXIM2, GPR68,
CGNL1, MICAL3, TSTD2, DHRS4L1, PRDM14, PIK3CA, H4C9, KARS1, COL9A3, BCKDK, ZNF530, UBTF, ZNF277, HSP90B1, ATG2B, PAAF1, VWDE, QSER1, MRPS34, TIMM13, ZNF410, HS6ST3, SGTA, SDHC, MIR1180,
LRATD1, MIA3, SNHG1, COL14A1, H1-0, LRP11, MSL2, MARCHF5, SNORA17B, NDUFC2-KCTD14, NBPF1, GPR176, CITED2, DEPDC5, KRIT1, SLC35E4, ABLIM3, ZNF598, ANKDD1A, TP53I3, RAC2, MRTO4, ZMYND15, WEE1, SNORA62,
NRG2, MYF5, ANO6, ZNF385B, SLBP, CABIN1, FLII, TNRC6B, YME1L1, MYBL1, H4C5, TNFRSF10D, RPS3, RNF7, KLHL11, EIF2B2, PCSK5, SLC16A1, KPNA6, SLMAP, KISS1R, SLC27A4, SNORD44, PLD2, HNRNPD,
HINT3, H3C11, NIPSNAP2, ZNF281, AKAP10, USP10, PDPN, MMP25, SRSF2, CALM2, ABCE1, CSNK1G2-AS1, ABCG2, HACD3, BUD23, ECHDC1, ADRB3, UBXN4, HMGXB3, FAM149B1, PCCA, TMEM60, FBLN1, S1PR1, MIR3652,
MECOM, URM1, SPR, TRIP11, SCRT1, TMEM130, PCID2, IL6ST, S100A1, ZNF566, COL4A1, SLC1A1, PCDHB14, MIR4656, TMEM165, ACO1, PDGFRL, BMP4, EMX2, ANKRD65, ZNF814, DICER1, SACM1L, LMX1B, SCCPDH,
ZC3H15, FAM20A, ATP2A3, BEND6, AIRE, SLC26A2, APIP, PTPRD, ZNF609, CORO2A, KRTAP10-4, GRID2IP, GLO1, WDR83OS, MFSD11, CPEB3, GALNT4, PITPNB, GPN3, TMED10, CKS2, EFHD1, SNORD77, IL17C, GNAZ,
STK32B, NRXN1, MIR4781, MAP4K5, CDC37, PRORP, SNORD2, HSF5, BCL2L13, WDFY3, TTC39B, ITGA2, SOCS4, SLC35E3, MTDH, ZER1, RETREG3, SMARCE1, PLEKHG3, SNORD27, NID1, HDAC1, GPR150, ZNF548, AGBL3,
ABHD4, SNORD76, GCLM, ALKAL1, NCOA2, NHLRC3, SLC25A29, CUTA, MIR133A2, SEPTIN11, BTF3, MAPK14, HEY2, REXO4, TBC1D2, ARHGAP36, GAB1, MAPK1IP1L, TUG1, CCNB1, ALKBH6, RACK1, GALNT17, TRIM71, HDAC2,
CNST, CEP68, KLHL8, PGAP1, GPATCH4, TMEFF1, HMGCR, ZNF557, SUSD1, TTC21A, GALNT12, CBFB, SH3RF1, HBM, STEAP2, PCYT1A, ZNF280D, SPRED1, FLVCR1, ACOT4, NUDT6, QTMAN, PLOD2, SCD, SF3B5,
GOLIM4, LRRFIP2, KANK4, DBX2, THAP10, PTHLH, CISH, SPATA13, MRPS31, RGS16, KLC2, DDHD2, ITGB1BP1, MYOM3, HSD11B2, GGPS1, MESTIT1, CHST5, TSPYL3, SNAPC1, THSD7A, TTC28-AS1, CAND1, RASSF8, PKD2,
ITGB8, QRFP, PLEKHA8P1, MRPS30, ZNF839, C2CD2, SRRM1, XRCC1, MIR4535, GIN1, ZFC3H1, DBI, TIGD6, GAD2, TAF6, KIF26A, NECTIN3, AIFM3, DDX28, OIP5, RPL28, DNAJB6, ADGRG6, LRRC8D, SHH,
HM13, PRMT6, RAB11FIP5, SNORD25, TMEM231, MIR570, DEPTOR, MOV10L1, H1-4, CREB3L4, KCNC4, EDIL3, PRKCG, ADAMTS15, HECTD3, GNPNAT1, UBAC1, TXNDC16, SKI, DIS3, PTPRZ1, IL6, CHRNA5, GTF2F2, GLS2,
SCUBE3, CEP162, CRCP, LINC00526, RBCK1, EEPD1, HOMER1, SLC7A1, ACSL3, PAH, GDI1, DLG4, PRKAR1A, AP1G1, CTSC, DSCC1, SNX19, RASSF10, DBF4, DENND4A, PPP1R9A, ABO, KIF22, PURA, RMST,
RAD23B, NTMT1, GTF2E2, NHS, PNO1, CRYBB1, H2BC9, SPIRE2, CYRIB, PROSER1, AP4B1, IFT140, RSPO3, LOXL2, DDIT3, MAP2K5, UBR3, CADPS2, WDR27, ATP7B, LTBP1, MIR339, ESCO2, PLPP6, ABCA5,
CYP20A1, SMAP1, LAMC1, TMEM63A, LEKR1, CEP131, PXT1, CHRNB4, NAA38, PCNX3, NOL4, SOWAHB, TBC1D4, TYW5, LRP12, SUN1, GPR27, ATP8B1, TMEM59, DANCR, UBE2W, CTSL, AP3D1, SPG11, STAC,
ZNF581, CRKL, ZW10, ARSJ, KMT2E-AS1, DNAJC1, MIR4449, CGRRF1, YIPF2, SRPK1, LHFPL4, AP3S2, USP53, SCAND3, CCNC, CIMAP1A, ERBB3, CENPT, CCNT2, WDR11, HOXD3, NKAP, USP43, PALD1, NBEA,
DSTYK, RND1, GGA3, CENPL, MAGI2, DHCR24, SLC38A1, CUTC, ELP2, EFS, ZIC2, MRPL36, KPNA4, TSC22D4, MUTYH, ARHGAP5, ZBED1, NEURL2, N4BP2L1, UBE2H, CYP26A1, SS18, WDR88, METTL21A, LRRC10,
SFXN4, PPP2R2A, FZD10, SNORD49B, ABHD17B, CLTC, FZD3, G0S2, MATR3, DYNC1H1, EIF4ENIF1, CRABP1, ZNF689, PHLPP1, ULK2, ADAMTS3, ZNF3, TBX1, STXBP6, GRPEL1, PACS1, CCDC163, AP3B1, SFMBT2, LRRC57,
SEC24C, SNORD32A, NABP2, RNF13, IL1RAPL1, CACHD1, FGF5, KDM7A, MAN2C1, EIF2AK4, GOLM2, PLA2G3, GTF3C5, ABHD1, NOCT, SETD7, MBTPS1, CNP, SNHG10, NEFM, FHOD1, MIR1909, AK4, BOP1

Experiment (factor, cell type, genome): KDM5B H1HESC HG19
